# MP_ABNORMAL_CIRCULATING_ANTIDIURETIC_HORMONE_LEVEL

Organism: Mus musculus
Source: MSigDB 2026.2.Mm, Mammalian Phenotype Ontology

deviation from the normal concentration of the peptide hormone in the blood that is normally released by the neurohypophysis to control water metabolism and balance by regulating water loss; it also contracts smooth muscle

Members (9):
Agt, Vav3, Sct, Vav2, Bbs10, Sctr, Nos2, Trpv4, Grn

Exact source: MP:0005609
